# ZNF773 (zinc finger protein 773)

Organism: Homo sapiens
Source: ChEA3 tissue library, colon
Content: genes co-expressed with the factor in samples of this tissue

Co-expressed genes (300):
SLC22A6, UGT2B27P, UGT1A6, RP11-468N14.3, UGT2B10, UGT2B4, UGT1A9, UMOD, RP13-644M16.5, SLC22A12, UGT2B28, RP11-468N14.7, UGT2A3, UGT2B7, UGT2B15, UGT1A4, RP11-704M14.2, AQP2, UGT1A8, CTD-2005D20.1, UGT2A1, UGT2B11, DTNA, SPOPL, UGT1A1,
RP11-1267H10.4, UGT1A10, LYRM2, UGT2B17, UGT1A3, TMPRSS11E, SLC17A3, CDH16, USP40, RP11-1267H10.1, TMPRSS15, RP11-468N14.09, RP11-468N14.5, UGT1A2P, AQP6, UGT1A5, GIP, SLC12A1, OTOP3, UGT2A2, CH507-152C13.3, GATA4, AC114812.5, UGT2B29P, AC114812.10,
MROH2A, AQP10, DNAJB3P, RP11-618I10.2, UGT1A11P, PROSER1, ADH4, CYP4A11, RPL17P11, TMEM174, RP13-644M16.1, RP13-644M16.4, LCT, SLC22A8, RP11-1267H10.3, PGC, HAPLN4, C6orf58, UGT1A13P, BHMT, UGT1A12P, RP11-468N14.6, UGT2B26P, UGT2B24P, CYP2A6,
UGT1A7, UBXN2A, FOLH1, SLC2A5, SLC46A1, CYP2C9, S100G, RP11-813N20.2, FOLH1B, MLN, RP11-618I10.3, UGT3A1, FXYD4, RP11-400G3.5, SMIM24, ATP6V0A4, GC, ENPP7, CIDEB, CYP2B7P, MTND4P20, TRPV6, RHEX, ATP6V1G3, MUC6,
MIOX, ABCG5, TAT, SLC13A3, BBOX1, TREH, SLC13A2, BHMT2, RP11-790I12.6, FBP1, GSTM2, AC114812.9, ERVK3-1, CREB3L3, ADA, PLG, CLDN15, APOC3, VCF2, SULT2A1, CLCNKA, CYB5A, FCN2, RBP2, PIPOX,
CYP2C19, FOXI1, KHK, RP11-618I10.1, ADGRD1, NPC1L1, CPNE6, TF, PKLR, RP11-468N14.11, PAQR7, FXYD2, MAT1A, PTGR1, DPP10, ABCG8, CRTAC1, GATM, CYP2C18, AL135787.1, IBA57, SPANXA1, SPANXA2, RP11-137P24.5, C17orf78,
ANXA13, SLC52A1, TRAV8-5, RP11-468N14.4, SLC28A1, SLC5A9, CTSLP8, CRYAA, CCK, SLC22A1, CYP4A22, CCL25, SLC22A2, GPR20, RP11-289A15.1, ETV1, AC016577.1, SLC4A9, ADI1, SLC2A7, ZNF585A, CTSL3P, COL22A1, PDE4DIPP1, RPS20P1,
ACSM2A, GPX3, NAT8B, ALDH1A2, XAGE1A, GLYATL1, LGI2, GPD1, SLC2A2, TBX4, RP11-513O17.1, CECR7, SLC18A2, RP11-790I12.4, HHIPL2, SLC5A4, KIT, RP11-1267H10.2, SLC34A1, PGA4, FAM153B, SFRP5, DCHS2, HAO2, ATP8A2,
RP11-167N24.3, SLC47A1, PCDHB16, ERICH4, HEBP1, PRSS27, RGS22, SFRP1, RP13-644M16.3, ACSM2B, LRRC38, SERPINC1, RSPO4, PTH2R, CYP1A2, F11, MYH13, EPHA4, NAT8, TMEM213, HTN1, REEP6, PLEKHA5, ASAH2, ADAMTS7P3,
NUDT9, SGCZ, LY6H, PAK5, AKR1C1, PDX1, BX004987.1, SCTR, NPY, EDN3, SLC1A6, GDF2, RP11-454P7.3, XAGE1B, APCDD1L, MROH5, PRKCQ, HAND1, DMGDH, KCNJ1, PDZD7, TM4SF19, RDH16, RP3-454G6.2, SLC16A10,
RP1-274L7.4, MCF2L2, PCDHB17P, COL9A1, SULT4A1, CTSL, MS4A10, CASP16P, NOS2P3, MPPED2, TPTEP1, FAM153CP, C2orf92, TTC34, ACSL6, CSMD3, ALPI, CYP17A1, MAGI2, SCN1A, PCDH15, ANO1, CPN2, PDE4DIP, RP11-507M3.1,
NFASC, GLP2R, RGS7BP, FRRS1L, GTF2IP7, NPR3, LRP1B, POTEC, HEATR4, KCNK3, ATP5F1AP10, ZNF419, HTR2A, LASP1NB, SERTAD4BP, CTD-2554C21.2, CTD-2311M21.2, SLC19A3, SLC5A1, ZNF605, CSMD2, ADCY2, GHR, SLC12A3, RP11-536C10.26
